Organism: Mus musculus
Source: MSigDB 2026.2.Mm, GO biological process

Members (47):
Trem1 Ccl21a Trpv4 Ccl2 Stap1 Slamf1 Mif Rarres2 P2ry12 Il34 P2rx4 Cd200r1 Ccl5 Ptger2 Mapk1 Tnfsf18 C3ar1 C5ar1 AI182371 Rtn4 Csf1r Cx3cl1 Mst1 Mapk3 Mstn
Mmp28 Cd81 Trem2 Ptprj Akirin1 Hc Mmp14 Cd9 Ptk2 Csf1 Mdk Emilin1 Cmklr1 Cx3cr1 Cxcl17 Slamf8 Cd200 Cyp19a1 Ptk2b Ccr7 Thbs1 Mtus1

Gene list: GOBP_REGULATION_OF_MACROPHAGE_MIGRATION
regulation of macrophage migration
Exact source: GO:1905521
